Gene list: Abnormal Stomach Mucosa Morphology MP:0010792
Species: Mus musculus
Database: Enrichr library MGI Mammalian Phenotype Level 4 2024
Set type: genes associated with a phenotype
Resource: http://www.informatics.jax.org/

Genes (27):
- Hrh2 (histamine receptor H2)
- Gkn2 (gastrokine 2)
- Tff1 (trefoil factor 1)
- Aire (autoimmune regulator)
- Atp4a (ATPase, H+/K+ exchanging, gastric, alpha polypeptide)
- Inha (inhibin alpha)
- Cybb (cytochrome b-245, beta polypeptide)
- Foxl1 (forkhead box L1)
- Spdef (SAM pointed domain containing ets transcription factor)
- Gast (gastrin)
- Fut7 (fucosyltransferase 7)
- Slc9a4 (solute carrier family 9 (sodium/hydrogen exchanger), member 4)
- Iqgap1 (IQ motif containing GTPase activating protein 1)
- Mcoln1 (mucolipin 1)
- Atp4b (ATPase, H+/K+ exchanging, beta polypeptide)
- Cckbr (cholecystokinin B receptor)
- Rag2 (recombination activating gene 2)
- Dcn (decorin)
- A4gnt (alpha-1,4-N-acetylglucosaminyltransferase)
- Ocln (occludin)
- Il6st (interleukin 6 signal transducer)
- Cep135 (centrosomal protein 135)
- Cldn18 (claudin 18)
- Rnf43 (ring finger protein 43)
- Ca9 (carbonic anhydrase 9)
- Runx3 (runt related transcription factor 3)
- Tff2 (trefoil factor 2 (spasmolytic protein 1))
